Organism: Homo sapiens
Source: Harmonizome dataset GO Biological Process Annotations 2015
Set type: biological process

Genes (26):
- DRD4 (dopamine receptor D4)
- EDNRB (endothelin receptor type B)
- PHPT1 (phosphohistidine phosphatase 1)
- PRKCA (protein kinase C alpha)
- HRH3 (histamine receptor H3)
- CCR2 (C-C motif chemokine receptor 2)
- GPR87 (G protein-coupled receptor 87)
- GALR3 (galanin receptor 3)
- GNAI2 (G protein subunit alpha i2)
- LTB4R2 (leukotriene B4 receptor 2)
- ADRA2A (adrenoceptor alpha 2A)
- DRD3 (dopamine receptor D3)
- P2RY13 (purinergic receptor P2Y13)
- GALR1 (galanin receptor 1)
- GABBR2 (gamma-aminobutyric acid type B receptor subunit 2)
- NHERF4 (NHERF family PDZ scaffold protein 4)
- GRM2 (glutamate metabotropic receptor 2)
- GABBR1 (gamma-aminobutyric acid type B receptor subunit 1)
- OPRM1 (opioid receptor mu 1)
- GNAI3 (G protein subunit alpha i3)
- GALR2 (galanin receptor 2)
- HRH4 (histamine receptor H4)
- NPR3 (natriuretic peptide receptor 3)
- PALM (paralemmin)
- DRD2 (dopamine receptor D2)
- GRM3 (glutamate metabotropic receptor 3)

Gene list: negative regulation of lyase activity
Any process that stops or reduces the rate of lyase activity, the catalysis of the cleavage of C-C, C-O, C-N and other bonds by other means than by hydrolysis or oxidation, or conversely adding a group to a double bond. (Gene Ontology, GO_0051350)
Link: http://amigo.geneontology.org/amigo/term/GO:0051350
